microRNA set: positive regulation of interleukin-13 production
Species: Homo sapiens
Database: miEAA, miRPathDB GO Biological process mature

microRNAs (1):
- hsa-miR-605-3p
